Compounds and their targets, Probes & Drugs
Organism: Homo sapiens

PD139683: FAAH (covalent; biochemical pActivity 7.55)
PD138497: FAAH (covalent; biochemical pActivity 7.55; cellular pActivity 7.55)
PD136769: FAAH (covalent; biochemical pActivity 7.57)
PD140036: FAAH (covalent; biochemical pActivity 7.57)
PD169763: FAAH (covalent; biochemical pActivity 7.57)
PD136734: FAAH (covalent; biochemical pActivity 7.59)
PD169811: FAAH (covalent; biochemical pActivity 7.6)
PD169812: FAAH (covalent; biochemical pActivity 7.6)
PD137008: FAAH (covalent; biochemical pActivity 7.61); MGLL (biochemical pActivity 6.35); ABHD6 (biochemical pActivity 6.66)
PD139272: FAAH (covalent; biochemical pActivity 7.62)
PD139556: FAAH (covalent; biochemical pActivity 7.62)
PD169766: FAAH (covalent; biochemical pActivity 7.62)
PD169768: FAAH (covalent; biochemical pActivity 7.62)
PD169774: FAAH (covalent; biochemical pActivity 7.62)
PD169802: FAAH (covalent; biochemical pActivity 7.62)
PD136718: FAAH (covalent; biochemical pActivity 7.64)
PD139273: FAAH (covalent; biochemical pActivity 7.64)
PD140023: FAAH (covalent; biochemical pActivity 7.64)
PD169775: FAAH (covalent; biochemical pActivity 7.64)
PD169816: FAAH (covalent; biochemical pActivity 7.64)
PD139689: FAAH (covalent; biochemical pActivity 7.66)
PD169786: FAAH (covalent; biochemical pActivity 7.66)
PD139442: FAAH (covalent; biochemical pActivity 7.67); TRPA1 (cellular pActivity 4.39); TRPV1 (cellular pActivity 5.48)
PD139278: FAAH (covalent; biochemical pActivity 7.72; cellular pActivity 8.1)
PD136774: FAAH (covalent; biochemical pActivity 7.74)
PD135375: FAAH (covalent; biochemical pActivity 7.74); MGLL (covalent; biochemical pActivity 7.62)
PD169776: FAAH (covalent; biochemical pActivity 7.75)
PD139693: FAAH (covalent; biochemical pActivity 7.77)
PD167864: FAAH (covalent; biochemical pActivity 7.77)
PD138490: FAAH (covalent; biochemical pActivity 7.77; cellular pActivity 7.77)
PD139430: FAAH (covalent; biochemical pActivity 7.78); TRPA1 (cellular pActivity 4.66)
PD139432: FAAH (covalent; biochemical pActivity 7.81); TRPA1 (cellular pActivity 4.22)
PD169806: FAAH (covalent; biochemical pActivity 7.82)
PD139436: FAAH (covalent; biochemical pActivity 7.83)
PD139274: FAAH (covalent; biochemical pActivity 7.84)
PD139686: FAAH (covalent; biochemical pActivity 7.89)
PD140027: FAAH (covalent; biochemical pActivity 7.89)
PD138485: FAAH (covalent; biochemical pActivity 7.8; cellular pActivity 7.8)
PD139424: FAAH (covalent; biochemical pActivity 7.91); TRPA1 (cellular pActivity 4.04); MGLL (cellular pActivity 6.3)
PD137011: FAAH (covalent; biochemical pActivity 7.92)
